SRCIN1 (Homo sapiens): relations recorded in MSigDB transcription factor motif sets

SRCIN1 has its expression controlled by CREB1; E4F1; EGR1; EGR2; EGR3; EGR4; ESRRA; MAFG; MAZ; MYOG; NFE2L1; NKX2-1; PAX4; REPIN1; RXRB; SF1; SMAD3; SPZ1; SREBF1; TCF3; TFCP2; ZBTB14; ZEB1.